Organism: Homo sapiens
Source: Enrichr library Rummagene kinases
Set type: gene sets mined from supplementary tables of open-access papers
Resource: https://rummagene.com/

Genes (39):
AKR1C1, AKR1C2, AKR1C3, AKR1C4, ASIC1, BTN2A1, BTN2A2, BTN2A3P, CAMLG, CD55, CHST11, CREB5, DBP, DRAM2, EPAS1, ERICH2, FOXN3, GSN, HDAC5, IL17RE, JMY, KDM7A, KLF7, KLHL24, KLHL36,
MBNL2, MXI1, NR1D1, OGA, PER3, PNRC1, R3HDM2, RFX3, SAMD4A, SBF2, SLC25A27, TPP1, TTC39B, VAT1

Gene set: PMC8933915-12935 2022 2542 MOESM9 ESM.xlsx-unique Genes Overlap MET-TAC MET
Study: PMC8933915
